Congenital Heart Defects
Homo sapiens, DisGeNET, curated associations

UMLS: C0018798
Class: Congenital Abnormality

Associated genes (44):
- JAG1 (jagged canonical Notch ligand 1): score 0.43; CTD; 1 papers
- GDF1 (growth differentiation factor 1): score 0.43; CTD; 1 papers
- ZEB2 (zinc finger E-box binding homeobox 2): score 0.41; CTD; 1 papers
- MTHFR (methylenetetrahydrofolate reductase): score 0.40; CTD; 1 papers
- TBX1 (T-box transcription factor 1): score 0.40; CTD; 1 papers
- MAML3 (mastermind like transcriptional coactivator 3): score 0.40; CTD; 1 papers
- ABCB1 (ATP binding cassette subfamily B member 1): score 0.33; CTD; 1 papers
- VEGFA (vascular endothelial growth factor A): score 0.33; CTD; 1 papers
- AHR (aryl hydrocarbon receptor): score 0.32; CTD; 1 papers
- RCAN1 (regulator of calcineurin 1): score 0.32; CTD; 1 papers
- MYH6 (myosin heavy chain 6): score 0.32; CTD; 1 papers
- HAND2 (heart and neural crest derivatives expressed 2): score 0.32; CTD; 1 papers
- ABL1 (ABL proto-oncogene 1, non-receptor tyrosine kinase): score 0.31; CTD; 1 papers
- HIF1A (hypoxia inducible factor 1 subunit alpha): score 0.31; CTD; 1 papers
- NPPB (natriuretic peptide B): score 0.31; CTD; 1 papers
- POU5F1 (POU class 5 homeobox 1): score 0.31; CTD; 1 papers
- TGFB2 (transforming growth factor beta 2): score 0.31; CTD; 1 papers
- AFF4 (ALF transcription elongation factor 4): score 0.31; CTD; 1 papers
- STRA6 (signaling receptor and transporter of retinol STRA6): score 0.31; CTD; 1 papers
- CAV3 (caveolin 3): score 0.30; CTD; 1 papers
- CBFB (core-binding factor subunit beta): score 0.30; CTD; 1 papers
- ECE1 (endothelin converting enzyme 1): score 0.30; CTD; 2 papers
- EDN1 (endothelin 1): score 0.30; CTD; 1 papers
- EDNRA (endothelin receptor type A): score 0.30; CTD; 1 papers
- EYA1 (EYA transcriptional coactivator and phosphatase 1): score 0.30; CTD; 1 papers
- FOLR1 (folate receptor alpha): score 0.30; CTD; 1 papers
- GNA11 (G protein subunit alpha 11): score 0.30; CTD; 1 papers
- GNAQ (G protein subunit alpha q): score 0.30; CTD; 1 papers
- GP1BB (glycoprotein Ib platelet subunit beta): score 0.30; CTD; 1 papers
- HOXA1 (homeobox A1): score 0.30; CTD; 1 papers
- HOXA3 (homeobox A3): score 0.30; CTD; 1 papers
- MEIS2 (Meis homeobox 2): score 0.30; GENOMICS_ENGLAND; 1 papers
- PITX2 (paired like homeodomain 2): score 0.30; CTD; 1 papers
- THAS (thoracoabdominal syndrome): score 0.30; CTD; 2 papers
- UFD1 (ubiquitin recognition factor in ER associated degradation 1): score 0.30; CTD; 1 papers
- TRRAP (transformation/transcription domain associated protein): score 0.30; GENOMICS_ENGLAND; 2 papers
- KLF4 (KLF transcription factor 4): score 0.30; CTD; 1 papers
- TMEM94 (transmembrane protein 94): score 0.30; GENOMICS_ENGLAND; 1 papers
- IRX5 (iroquois homeobox 5): score 0.30; CTD; 1 papers
- STAG2 (STAG2 cohesin complex component): score 0.30; GENOMICS_ENGLAND; 1 papers
- BRD4 (bromodomain containing 4): score 0.30; GENOMICS_ENGLAND; 1 papers
- NIPBL (NIPBL cohesin loading factor): score 0.30; CTD; 1 papers
- SLC29A3 (solute carrier family 29 member 3): score 0.30; CTD; 1 papers
- TRAF7 (TNF receptor associated factor 7): score 0.30; GENOMICS_ENGLAND; 1 papers
